Organism: Homo sapiens
Source: Harmonizome dataset GeneSigDB Published Gene Signatures
Set type: PubMedID
Association: gene-PubMedID associations by PubMedID of publication reporting gene signature
Measurement: association by data aggregation

Genes (52):
CRYL1, SOD1, JPT1, EIF1AX, ENTR1, CIRBP, G3BP1, ETHE1, NR4A1, MAGED2, ANXA11, PABPC1, BOC, STAT6, RALA, PYGB, AR, SCARNA12, AK4P3, WAS, CELF1, FOS, APCDD1, AK3, ZDHHC4,
PBXIP1, RAB34, H2AZ2, TOMM20, MRC2, YY1, GIT1, CBX4, HSPD1, LARP1, IBTK, B3GAT1, UGT2B15, POMT1, DDX17, TUBA1B, BASP1, VPS28, CRYBG1, GRB2, IER2, SFRP1, WNT5B, NOP53, HSP90AA1,
RPS27L, KMT2E

Gene list: 17430594-table2
Study: PMID:17430594
Link: http://genesigdb.org/genesigdb/signaturedetail.jsp?signatureId=17430594-table2
